Organism: Homo sapiens
Source: Enrichr library TISSUES Curated 2025
Set type: genes or proteins expressed in a tissue or cell type
Resource: https://tissues.jensenlab.org/Search

Genes (51):
- ABCC8 (ATP binding cassette subfamily C member 8)
- ADGRE5 (adhesion G protein-coupled receptor E5)
- ADH7 (alcohol dehydrogenase 7 (class IV), mu or sigma polypeptide)
- AKT1 (AKT serine/threonine kinase 1)
- ARID5B (AT-rich interaction domain 5B)
- BDKRB2 (bradykinin receptor B2)
- CCL11 (C-C motif chemokine ligand 11)
- CCL13 (C-C motif chemokine ligand 13)
- CD44 (CD44 molecule (IN blood group))
- CD86 (CD86 molecule)
- CDC123 (cell division cycle 123)
- CDSN (corneodesmosin)
- CNOT9 (CCR4-NOT transcription complex subunit 9)
- COL17A1 (collagen type XVII alpha 1 chain)
- COL9A2 (collagen type IX alpha 2 chain)
- CPOX (coproporphyrinogen oxidase)
- DLX3 (distal-less homeobox 3)
- DLX4 (distal-less homeobox 4)
- DSC3 (desmocollin 3)
- DSG1 (desmoglein 1)
- DSPP (dentin sialophosphoprotein)
- DUSP12 (dual specificity phosphatase 12)
- DUSP6 (dual specificity phosphatase 6)
- EGR1 (early growth response 1)
- FGF9 (fibroblast growth factor 9)
- FLG (filaggrin)
- GBP2 (guanylate binding protein 2)
- GSK3A (glycogen synthase kinase 3 alpha)
- HMOX1 (heme oxygenase 1)
- IFIT3 (interferon induced protein with tetratricopeptide repeats 3)
- KLC1 (kinesin light chain 1)
- KRT10 (keratin 10)
- LOXL2 (lysyl oxidase like 2)
- MGST1 (microsomal glutathione S-transferase 1)
- NFIB (nuclear factor I B)
- NFIX (nuclear factor I X)
- PCMT1 (protein-L-isoaspartate (D-aspartate) O-methyltransferase)
- PDE3A (phosphodiesterase 3A)
- PDGFRA (platelet derived growth factor receptor alpha)
- PLXNC1 (plexin C1)
- PTPRK (protein tyrosine phosphatase receptor type K)
- PTX3 (pentraxin 3)
- RCAN1 (regulator of calcineurin 1)
- SCEL (sciellin)
- SERPING1 (serpin family G member 1)
- SPINK6 (serine peptidase inhibitor Kazal type 6)
- TGM3 (transglutaminase 3)
- TGM5 (transglutaminase 5)
- TRUB1 (TruB pseudouridine synthase family member 1)
- UBE2S (ubiquitin conjugating enzyme E2 S)
- YY1 (YY1 transcription factor)

Gene set: EXTERNAL MALE GENITAL ORGAN
